GO0017076 purine nucleotide binding
Homo sapiens, miEAA, miRWalk GO mature

microRNAs (5):
- hsa-miR-26b-5p
- hsa-miR-124-3p
- hsa-miR-193b-3p
- hsa-miR-192-5p
- hsa-miR-215-5p
